MAP3K2
Homo sapiens, Harmonizome dataset Pathway Commons Protein-Protein Interactions

mitogen-activated protein kinase kinase kinase 2. The protein encoded by this gene is a member of serine/threonine protein kinase family. This kinase preferentially activates other kinases involved in the MAP kinase signaling pathway. This kinase has been shown to directly phosphorylate and activate Ikappa B kinases, and thus plays a role in NF-kappa B signaling pathway. This kinase has also been found to bind and activate protein kinase C-related kinase 2, which suggests its involvement in a regulated signaling process. [provided by RefSeq, Jul 2008] (NCBI Entrez Gene Database, 10746)

Link: http://www.ncbi.nlm.nih.gov/gene/10746
Set type: interacting protein
Association: protein-protein associations from low-throughput or high-throughput protein-protein interaction data
Measurement: association by data aggregation

Genes (392):
SHKBP1, DDR1, UBA52, AURKB, FER, MARK1, HRNR, EPHA2, DOCK11, ARAF, TNIK, OSBPL3, JAK2, CDK7, KLC3, GIGYF1, STUB1, BRAF, NLK, TBK1, SH3RF3, KIAA0930, SGK1, CDC42EP1, AZI2,
LIMK1, EPHA5, CAMKK2, FGR, DENND1A, ATM, STK38, HDAC7, RAC1, TEC, SH2D2A, GRAMD1A, STK3, AAK1, ACVR1B, ANAPC7, VIPAS39, NEDD4, MAP2K4, ZCCHC8, ATAD3B, HGS, EIF2AK4, HCK, CAMK2G,
GIGYF2, SLC25A6, TANC2, GAPVD1, PHKG2, PRKCA, RAPGEF6, PFKFB2, RTKN, SHROOM2, BMP2K, HSPA8, SORBS1, MAP2K7, TYK2, MAPK7, TBKBP1, TRIM32, MARK2, SPEG, MTREX, DCAF7, SIK2, IRS2, CCNH,
ARHGEF2, SIK3, LARP1, SHROOM3, PRKCB, PLEKHA5, PI4KB, AP2M1, RAF1, NQO2, CSNK1A1, TUBA1B, CRTC2, CDK2, CAMK2D, TMEM94, ABL2, CSNK2B, MAP3K11, SFN, USP54, TBC1D22A, TANK, TBC1D1, EXO1,
KLC1, MAPK14, ATP5F1B, AP2A1, EPHA7, WEE1, AKT1S1, YWHAE, PDPK1, C2CD5, CLASP1, BTK, CSNK1G2, TGFBR1, DENND4A, PDZD11, RAP1A, PRKCI, ABLIM1, CYLD, DDX6, RAB11FIP1, IGF1R, SRRM2, CDK3,
PPP2R5D, DCK, SH3PXD2A, EPHB1, TTN, DOK1, MAP4K5, AURKA, BLTP3B, BCAR1, GSK3A, CDK12, IKBKG, RPS6KA1, MAST3, ZFP36L2, VPS33B, LIMA1, MAP2K6, PHLDB2, TIAM1, NELFA, ADK, MAPK3, PTPN13,
TRIP11, DENND4C, MAP2K2, MAPK10, AP2B1, NELFB, PPFIBP1, YWHAH, MLLT1, PTPN18, PIP4K2C, ROCK2, EIF2AK1, MAPK1, INPPL1, G3BP1, AMPD2, RAC2, KIT, TNFRSF14, BMPR1A, NEDD4L, PRKCG, CEP170, HIPK1,
PTK2B, PPFIA1, TSC2, AFDN, NCKAP1, RAP1B, CAMK2B, KSR1, CDK17, YWHAG, MAP2K5, KLC4, KIF5B, STK16, CSK, MARK3, SH3RF1, MAP2K3, MTOR, PKN1, FOXO3, MAPK15, KIF1C, XIAP, SYK,
NFKBIA, DOK2, REEP1, GARRE1, PAK4, NF1, ADAM28, LUZP1, PIBF1, RABEP1, RASSF8, ACTN4, PRKAA1, NCK2, BAIAP2, RIPK2, MAPK8, RALGPS2, TAOK1, TPD52L1, TAOK3, EDC3, BAD, PUM1, CSNK2A1,
CBL, YWHAQ, CSNK1G1, EIF4E2, TBC1D5, MARK4, INSR, TBC1D22B, ACTB, PTPN14, PKM, SACK1B, PKN3, KIAA1671, MAP3K5, PDHA1, NTRK1, BRD3, CLASP2, SEC16A, YWHAZ, PLK4, ATP5F1C, PLK1, LMO7,
NEK9, ANXA2, CEP250, CLK1, SRGAP2, LIMK2, LSM14A, PTK2, PKN2, SAMD4A, SRC, PARD3, GAK, ATF2, BIRC2, CSNK1A1L, ACVR1, PKMYT1, COQ8A, FYN, HSP90AA1, CDK16, TP53BP2, FRYL, MTMR12,
CDK18, IRS4, KLC2, ADCK1, CSNK1D, PRKD2, C1QBP, HSP90AB1, TESK2, SIPA1L3, ATP5F1A, TRIM28, PRKDC, STAM, RPS6KA4, ACVR2B, CSNK2A2, ACOX3, USP8, HDAC4, EPB41L3, ATR, FES, CYFIP2, NADK,
PRKAB2, ULK3, KIF1B, UBC, PPM1H, TNK1, CSNK1G3, GRIP1, RASAL2, EPHB3, YES1, DCTPP1, MAP4K2, AGAP3, RICTOR, RAB11FIP2, LYN, JAK1, PRKCD, CDK1, PRKAB1, R3HDM2, SHC1, CAMK2A, SAMD4B,
MAP3K4, TTC28, TBC1D4, DMTN, SORBS2, NEK11, CDK9, WNK1, PRKCQ, MAP2K1, MAST2, LSR, FAM53C, EPHB4, USP2, GFPT1, MAPK6, SACK1A, TSC1, BLK, MELK, NCKIPSD, TNK2, ALDOA, MAP3K3,
RPS6KA6, CAD, CDC25C, CGN, SLK, NAV1, ANAPC5, CCDC6, AFF4, ALPK3, EPHB2, EIF3J, PARP8, SMURF1, MAPK9, MNAT1, FGFR1, YWHAB, HDAC5, DYRK1A, R3HDM1, CEP170B, RPS6KA2, REEP4, PIK3C2A,
PKP2, CRTC1, CSNK1E, KIF23, CDK5, RPS6KA3, PLEKHA7, GSK3B, PDE4A, TMX1, ANP32A, VAMP8, ABL1, STAMBP, CRTC3, CAMKK1, SSB
